# hypogonadotropic hypogonadism 23 with or without anosmia

Organism: Danio rerio
Source: Alliance of Genome Resources disease annotations
Evidence codes: IEA electronic annotation

A hypogonadotropic hypogonadism that has material basis in homozygous or compound heterozygous mutation in the LHB gene on chromosome 19q13.

Associated genes (2):
- fshb (follicle stimulating hormone subunit beta): implicated via orthology, IEA based on LHB (Hsa)
- lhb (luteinizing hormone subunit beta): implicated via orthology, IEA based on LHB (Hsa)

Identifier: DOID:0090091
Synonyms: 46,XY disorder of sex development due to LHB deficiency; 46,XY disorder of sex development due to luteinizing hormone subunit beta deficiency; 46,XY DSD due to LHB deficiency; 46,XY DSD due to luteinizing hormone subunit beta deficiency; fertile eunuch syndrome; HH23
Parent terms: is a autosomal recessive disease; is a hypogonadotropic hypogonadism; is a syndrome; is a eunuchism
